Organism: Mus musculus
Source: Enrichr library MGI Mammalian Phenotype 2017
Set type: genes associated with a phenotype

Genes (69):
Mir96, Cdkn2d, Tmc1, Gabrb3, Usp53, Ercc6, Ush1g, Slc26a4, Sod1, Slc26a5, Cldn9, Myo3a, Atp2b2, Cacna1d, Ush1c, Gabrb2, Scarb2, Atoh1, Slc19a2, Lhfpl5, Barhl1, Kcnma1, Msrb3, Fzd4, Gfi1,
Tmprss3, Gjb6, Alg10, Ndp, Sun1, Cldn14, Gpx1, Kcnq4, Pou4f3, Thrb, Myo7a, Pcdh15, Synj2, Adgrv1, Cdh23, Pax8, Atp8b1, Marveld2, Syne4, Celsr1, Cldn11, Tub, Clic5, Apoe, Casp3,
Ildr1, Grid1, Ap1g1, Kcnj10, Gabra5, Pou1f1, CMAHP, Slc12a7, Gata3, Espn, Slc12a6, Polg, Kcnq1, Whrn, Psap, Map3k1, Pou3f4, S1pr2, Ercc8

Gene list: MP:0004404 cochlear outer hair cell degeneration
